# PMC6257835 F7

Organism: Homo sapiens
Source: Enrichr library PFOCR Pathways 2023
Set type: genes read from a pathway figure of a published paper
Resource: https://pfocr.wikipathways.org/

Genes (105):
- FZD1 (frizzled class receptor 1)
- RASSF6 (Ras association domain family member 6)
- BMP7 (bone morphogenetic protein 7)
- FZD3 (frizzled class receptor 3)
- TRP73
- FZD6 (frizzled class receptor 6)
- CCN2 (cellular communication network factor 2)
- WNT9A (Wnt family member 9A)
- YWHAH (tyrosine 3-monooxygenase/tryptophan 5-monooxygenase activation protein eta)
- AREG (amphiregulin)
- TGFB2 (transforming growth factor beta 2)
- DLG3 (discs large MAGUK scaffold protein 3)
- TP73 (tumor protein p73)
- PPP2R2A (protein phosphatase 2 regulatory subunit Balpha)
- WNT6 (Wnt family member 6)
- FZD4 (frizzled class receptor 4)
- TGFBR1 (transforming growth factor beta receptor 1)
- TP53BP2 (tumor protein p53 binding protein 2)
- PPP1CC (protein phosphatase 1 catalytic subunit gamma)
- ID1 (inhibitor of DNA binding 1)
- WNT2 (Wnt family member 2)
- SNAI2 (snail family transcriptional repressor 2)
- BMP5 (bone morphogenetic protein 5)
- DLG4 (discs large MAGUK scaffold protein 4)
- BTRC (beta-transducin repeat containing E3 ubiquitin protein ligase)
- YWHAG (tyrosine 3-monooxygenase/tryptophan 5-monooxygenase activation protein gamma)
- FRMD6 (FERM domain containing 6)
- WNT5A (Wnt family member 5A)
- PPP2R1B (protein phosphatase 2 scaffold subunit Abeta)
- CCND2 (cyclin D2)
- LATS2 (large tumor suppressor kinase 2)
- DLG2 (discs large MAGUK scaffold protein 2)
- TEAD1 (TEA domain transcription factor 1)
- YWHAQ-PS3
- PPP1CCB
- FRMD1 (FERM domain containing 1)
- PARD6B (par-6 family cell polarity regulator beta)
- YAP1 (Yes1 associated transcriptional regulator)
- LEF1 (lymphoid enhancer binding factor 1)
- DVL3 (dishevelled segment polarity protein 3)
- BMP2 (bone morphogenetic protein 2)
- FGF1 (fibroblast growth factor 1)
- WNT11 (Wnt family member 11)
- SMAD2 (SMAD family member 2)
- CRB1 (crumbs cell polarity complex component 1)
- WNT16 (Wnt family member 16)
- AXIN2 (axin 2)
- BBC3 (BCL2 binding component 3)
- WNT8B (Wnt family member 8B)
- TGFB1 (transforming growth factor beta 1)
- WWC1 (WW and C2 domain containing 1)
- WNT10B (Wnt family member 10B)
- CTNNA2 (catenin alpha 2)
- SMAD3 (SMAD family member 3)
- WNT7A (Wnt family member 7A)
- FZD7 (frizzled class receptor 7)
- BMP4 (bone morphogenetic protein 4)
- WNT9B (Wnt family member 9B)
- PPP2CA (protein phosphatase 2 catalytic subunit alpha)
- TEAD3 (TEA domain transcription factor 3)
- GLI2 (GLI family zinc finger 2)
- FBXW11 (F-box and WD repeat domain containing 11)
- PALS1 (protein associated with LIN7 1, MAGUK p55 family member)
- TCF7L2 (transcription factor 7 like 2)
- SCRIB (scribble planar cell polarity protein)
- TGFBR2 (transforming growth factor beta receptor 2)
- PPP1CB (protein phosphatase 1 catalytic subunit beta)
- MOB1A (MOB kinase activator 1A)
- BMPR2 (bone morphogenetic protein receptor type 2)
- WNT3 (Wnt family member 3)
- MOB1B (MOB kinase activator 1B)
- GSK3B (glycogen synthase kinase 3 beta)
- PPP2R2C (protein phosphatase 2 regulatory subunit Bgamma)
- ACTB (actin beta)
- WNT7B (Wnt family member 7B)
- SMAD7 (SMAD family member 7)
- CTNNB1 (catenin beta 1)
- WWTR1 (WW domain containing transcription regulator 1)
- TRP53BP2
- TCF7 (transcription factor 7)
- PARD6G (par-6 family cell polarity regulator gamma)
- PARD3 (par-3 family cell polarity regulator)
- YWHAE (tyrosine 3-monooxygenase/tryptophan 5-monooxygenase activation protein epsilon)
- YWHAQ (tyrosine 3-monooxygenase/tryptophan 5-monooxygenase activation protein theta)
- BMPR1A (bone morphogenetic protein receptor type 1A)
- DLG1 (discs large MAGUK scaffold protein 1)
- SOX2 (SRY-box transcription factor 2)
- PPP2R1A (protein phosphatase 2 scaffold subunit Aalpha)
- NF2 (NF2, moesin-ezrin-radixin like (MERLIN) tumor suppressor)
- SMAD4 (SMAD family member 4)
- GDF6 (growth differentiation factor 6)
- ID2 (inhibitor of DNA binding 2)
- PPP2R2B (protein phosphatase 2 regulatory subunit Bbeta)
- WNT2B (Wnt family member 2B)
- YWHAB (tyrosine 3-monooxygenase/tryptophan 5-monooxygenase activation protein beta)
- LLGL1 (LLGL scribble cell polarity complex component 1)
- LATS1 (large tumor suppressor kinase 1)
- PRKCI (protein kinase C iota)
- YWHAZ (tyrosine 3-monooxygenase/tryptophan 5-monooxygenase activation protein zeta)
- BMPR1B (bone morphogenetic protein receptor type 1B)
- WNT4 (Wnt family member 4)
- FZD5 (frizzled class receptor 5)
- SAV1 (salvador family WW domain containing protein 1)
- CTNNA1 (catenin alpha 1)
- CTNNA3 (catenin alpha 3)

Study: PMC6257835
